# AGO2 (argonaute RISC catalytic component 2)

Organism: Homo sapiens
Source: ChIP-Atlas target genes
Method: ChIP-seq peaks within 1 kb of the transcription start site, averaged over public experiments; at most 1,000 genes are listed

Genes ranked by mean peak score (1000):
PEX39 H4C12 H4C11 H3C2 DDAH2 SNAPC5 H2BC5 H1-4 PANK1 PA2G4 H2BC21 H2AC21 H2AC20 H1-2 FN1 PRKRIP1 H4C15 H4C14 ZC3H13 SUMF2 EIF1 EIF4A2 EEF1A1 MSH4 IMPDH2
ZC3H6 H3C3 KRABD2 CDH24 SRSF6 TNFRSF19 EDC4 PACS1 PHF1 SECISBP2 EXOSC6 RHOB TLCD1 THUMPD1 MPHOSPH10 MCEE CUL7 ZNF217 H2BC11 H2AC11 MPV17 TMEM230 IPO4 GPN2 PTP4A1
PLIN2 KRTCAP3 POMZP3 DNAJC9 ID1 MYG1 DYNLRB1 RNF225 SCAMP3 MRPL53 FLOT1 H3-3B HEXB ETV4 C18orf32 APOB DVL2 HSD17B8 B3GALT4 SIRT5 GGA2 ARFGAP2 ROCK2 FUS PRDX1
SNX5 MGME1 SYNRG B3GNT9 ATAT1 FAM131A NUCLEOLIN HNRNPH1 MAN2C1 EPN1 CHMP4A PLA2G12A NXF1 NRAS ARSB MAT2A CCNDBP1 SLC25A13 ACYP2 RELN CLK1 SP3 BSCL2 MRPL33 TMEM179B
CCDC138 RIT1 AKAP8 COBLL1 CSE1L OARD1 NFYA GLUL STARD7 SGSM3 PCK2 NRL H3C15 H3C14 TWNK MRPL43 TOB2 KLF6 H3C13 H2BC18 CTDSPL PCIF1 XBP1 UBC EIF4EBP3
IDI1 PAXBP1 H2AC19 H2AC18 SRCAP LOC730183 TBC1D5 MIA2 SNRPB THOC6 HCFC1R1 SLC35H1 UGDH H2BC17 H2AC17 NOP9 DHRS1 MDP1 C20orf144 SNTB1 CKS2 HAAO SCRIB DARS1 PPIA
GSAP SLC38A2 ZC3H4 C6orf47 MMD FARP2 PRKAG1 RPS15A ZKSCAN1 SRSF2 MFSD11 PIP4K2B NUBP1 RFX3 MAP3K2 HLF HEXIM2 ADK PLD1 CISD3 DHRS11 ANKRD12 POLG2 CYREN MANBAL
TGFBR2 CFAP53 NFKBIA GCAT SCFD1 C6orf62 PABPN1 HMCES KRABD5 POLR3D TNFAIP3 SRSF5 VPS39 S100A13 CHTOP PPP1R35 ECI1 TFB1M C5orf24 KANK1 IL10RB H2BC14 H2AC14 TRIM24 VEZF1
C14orf119 ACIN1 POFUT4 H3C4 RPL37A ZNF219 PYGO2 LOC101928120 DGKI MXD1 CCDC107 VARS2 PHLDA1 CD320 ERAP1 ZC3H10 MGAT4A EIF4A1 ORAI3 TNFSF14 QKI ING5 KRCC1 DHRS3 ADGRG6
PHYHIPL CHD8 BTG3 DNAJB14 RPL10A IKBKG G6PD ATF4 HNRNPA3 SELENOH NFYC CPPED1 TAF1D BKGD DSP CCDC85B SOX9 H2BC13 H2AC13 FTH1 PCBP1 MDM2 CCDC34 CHEK1 MCCD1
RPL12 PRRT2 LRSAM1 NDUFA2 IK H2BC4 H2AC6 RPLP0 RABGEF1 FOXQ1 MAN1A1 FIS1 NCOA4 KPNA2 H2BC12 H2AC12 ERRFI1 EML4 F2 CYSTM1 ZFP1 POM121C LEMD2 BAG2 NR0B2
ATP1B1 TUBA1B C1orf174 NUDT17 H4C5 AGFG2 HDAC4 PNN ZNF3 SLC3A2 MPHOSPH8 FTL PMS2 AIMP2 ACOX3 GPC3 ACADVL GSTO2 NARF WDR27 C6orf120 SCAF8 ASPSCR1 MCL1 THRB
SACK1E IDNK NPM1 IL11RA ZFAND2B PET117 KAT14 NFE2L2 H3C10 FNDC3B MNMIP1 RBM3 AP1AR NAXE PDF LENG9 NFAT5 ZNF700 ARHGAP5 MST1L RPN2 MROH8 UBE2D3 IER3 WDR4
PROX1 XRN2 RMI1 HNRNPK ARFGAP3 EVA1A CNP IMMT DUSP16 TRA2B TUBB SPATS2L DIDO1 LRRC73 BAMBI SLC25A51 FBXO31 RTL10 GNB1L GPX1 ZNF248 CDKN1A BORCS5 ZFP90 B3GAT3
RAD23A MATR3 WDR43 HSP90AB1 CST3 LUC7L2 FMC1-LUC7L2 FMC1 BRD2 D2HGDH IRF2BP2 HSPA5 PLK1 TBCD PCNA TRIB3 STXBP4 SCAND1 COX11 GADD45A ABCB6 NKD1 RCE1 ZKSCAN2 MTRNR2L8
ARHGAP35 EMC9 CALM2 ZNF143 TARDBP SERPINH1 RPL38 HINT2 HNRNPU YAP1 NEDD4L RBCK1 PHYH GPAA1 LGR5 RPS6 TF BPIFB2 LRP2BP ANKRD37 USP40 CXorf38 TPT1 ELL2 COQ7
PKP4 CCDC148 KLHDC2 GTF2A2 H2BC15 H2AC15 SLC50A1 INTS6 TINF2 CRTC2 AMDHD2 TRIM27 NANP HMGN2 PCBP4 ZNF34 RPS8 RIPK1 RBM12 CPNE1 TAOK2 DCAF11 MAGEF1 PCBD2 RPL5
ZNF638 HNRNPA2B1 CBX3 RCC1 NAA80 HYAL3 PLPP5 CX3CL1 DHRS4 PHACTR4 MBNL3 H4C3 UBE2C ZBTB4 POLR2A LZTR1 EEF1AKMT1 POP5 GSK3B HSPE1-MOB4 HSPE1 HSPD1 BLOC1S5 TBCK AIMP1
KMT2E NFKBIZ PSMC3IP POM121 HBQ1 DDRGK1 BCL2L1 CRYBB2 NANOS1 ZBTB2 RNF146 USP27X MEMO1 GDI2 SRSF10 RPL19 CSNK2A1 CHAC2 AMACR NUCKS1 H2AX TNFRSF21 FLOT2 RTKN LHB
RPL27A DDX5 TMSB10 SFPQ LRRC8D H2AC4 CCN2 BRMS1L YJU2B ROBO1 USPL1 TMEM91 RPS20 HMGB1 HNRNPF DUSP1 MKRN3 TNRC6A ZNF24 ASXL1 LATS1 ENOSF1 EIF4G2 VPS35L EIF3CL
EIF3C RILP H1-0 CEMP1 TGFBR3 DAZAP2 PSMA6 ICAM4 WNK4 HNRNPLL NRBP1 RPS3A SLC25A42 KRT18 SLC7A5 SETD6 NID1 LIMS1 SIPA1 NAA60 SF1 MICU2 MARCHF7 MARVELD2 TTI1
RPRD1B WBP4 NDUFA6 ELF1 ACTB RPS5 RAB10 CFAP418 PCBP2 RSPH10B2 RSPH10B RABGGTA AHCY L3HYPDH JKAMP SRSF7 C8orf76 TRAPPC12 NOL7 DDX3X SRSF4 KDM7A TMEM123 RBM4 NINL
EIF3A AKIRIN2 PIGW MYO19 AK3 BMP4 SFT2D3 ITPR2 USP3 ETS2 PUM2 ZNF653 MLXIPL DNMT3A DEPP1 CAD AGBL2 CFLAR GMNN TYMSOS TYMS RPL17-C18orf32 RPL17 RPL14 SLC25A21
ZNF69 GABPB1 COX18 SCG5 DECR2 TLCD2 ATP1A1 GMEB2 KLF3 NHEJ1 SOD2 PANK2 SLC1A4 REXO5 ERI2 CANX PNRC1 NT5E SRA1 TIMCC ABCD3 STRN3 NUP153 AP4S1 EIF2S2
CREB3L2 TYSND1 SLC22A3 ATXN2L RGL2 KGD4 MED26 IBTK HSPA1B SLC22A4 SDC4 RBM14-RBM4 RBM14 PTCHD4 INTS15 TMEM106A H1-5 SH3BP4 DCPS WDR45 MPC1 ACSS3 VCP PUS10 PEX13
SH3BGRL3 SLC11A2 HNF1A WTAP SH3D19 POLR3E HNRNPD SLC25A6 SLC12A6 NDUFB2 IDUA MTUS1 POMT1 CCDC24 KAT7 LOC100287896 LIPT2 HMGCS1 ARL9 CELSR3 ACAT2 WBP2 SLC20A1 RPS3 AGBL3
SLC39A14 SLC39A10 NEK6 ZNF587 NFIL3 ZBTB35 HIF1A E2F3 SRSF11 RPL7A MED22 KCTD2 BIRC6 ATP5PD DDIT4 SREBF1 MAPRE1 TERB1 KANSL1 RAB5IF NUDT15 GLTPD2 ZNF77 C16orf46 MTRFR
VSNL1 H2BC8 H2AC8 ZFHX3 RPL15 OVCA2 NKIRAS1 SMARCA1 PCF11 KTI12 AMMECR1L RABIF VWA7 SLC9B1 TM9SF1 RBL1 CDKN1B RIF1 PPP4R3A DDX21 INPP5K SGF29 GCN1 ARHGAP12 DHRS4L1
PCMT1 ZMYM3 BANP NRIP1 G3BP2 FBXL5 AMD1 TMX4 NEK3 CDKN2AIP CNBP TANK PPP1R3E RDH14 KANSL1L STIP1 MAPK13 SURF6 ZNF839 H2BC7 H2AC7 ZACN ENO1 H1-10 ATP5F1E
APOA1 IGF2R AFG2A NUDT6 UBXN4 MMP24OS MMP24-AS1-EDEM2 CITED2 RPSA DNAJB12 MED20 BYSL PHF10 HECTD1 BAIAP2L2 RPLP1 PSMG1 CCDC97 CCT2 NUDCD2 HMMR SLF2 SEC23A MGAT1 EIF2AK1
MTCH2 BCLAF1 SNRNP70 HNRNPAB WDR35 TNFRSF10B IL1R1 ANXA4 DRC5 C3 ORC2 CS ARSD RPP21 FOXN2 UGP2 PDCD6IP EXOC7 POLE4 MCRIP1 PEBP1 AMZ2 MOGAT1 BZW1 MICU3
BACC1 ACACA PARD6B MAPK1IP1L C6orf136 EPOP PARP4 NEURL2 CTSA UCKL1 MAPK8IP3 AEN TAF10 ZZEF1 SCARB1 MBTPS1 CYB5D2 RPL9 LIAS ZIM2 PEG3 ZNF688 MAVS YWHAB TASOR
SYCE2 ST3GAL3 NOP2 SNX21 SMG1 FAM117B BTF3 RAE1 NSD2 ATG10 ZNF384 SLC19A2 RNF220 HNRNPDL ENOPH1 ATXN1 MIER1 LRPPRC TMEM265 MROH6 EZH1 UFSP1 HDLBP TM7SF2 CHPT1
IFRD1 NTMT1 NOLC1 CRLS1 TCEA3 MLX TUBA1C SP5 SMAD3 RUVBL1 CHKA DUSP28 CD2AP ANKMY1 SIX5 SEPHS2 ADNP ZNHIT2 DUSP3 CORIN TACC2 PCGF2 PFDN4 FDX2 KRT8
SERINC3 LMAN1 CCNT2 AJUBA ZNF337 RPL22 ERBB3 FUCA2 TJP2 SLC25A46 PDXP DSC2 CHD1L ZNF367 NT5DC1 SULT6B1 PMF1-BGLAP PMF1 CEBPZOS ADAM32 DPY19L3 CDK12 IMP3 WDR90 NCOA5
DNAJA1 APTX TMEM80 RPL3 DONSON DEAF1 AKAP1 TACC1 STT3B SEC14L1 RALY NEU1 ARCN1 ZFP91 LPXN TSPYL1 DSE PEX6 MERTK GTF2IRD2B ETFB MTX2 MED17 TOMM34 SIRT7
RETREG2 PHF3 CNPPD1 BAG3 ZFP36L2 CRCP C1GALT1 ZNF433 DPP8 TXNDC5 ABCF3 ZNF23 MYCBP MRPS26 CCDC90B SUMO2 NDUFAB1 DMTF1 SYCP3 MYC ZNF775 NSFL1C SLC13A3 POLD1 MAP1LC3B
HS6ST1 FASTKD4 SMG5 HM13 NANS KIAA0232 JADE2 RAP1GDS1 THNSL1 FAM174C KIAA1586 GPT2 LOC100289561 SLC35D1 SVIP MAFF LUC7L3 CAMK2D ACAA1 ESAM SEPTIN8 NUDC ANKRD40 FAM20B NBN
ENTPD5 BBOF1 ARL6IP1 TTC3 PIGP UTP18 MBTD1 UPF3A TMEM223 HAUS4 ICE2 DUSP6 SEPSECS IVNS1ABP ZNF787 NMD3 PAQR8 DTD2 ANKRD13D GSPT1 ANKRD54 SLC7A6 ZNF563 EPDR1 RRP36
MRPL23 CYP27A1 ADIPOR2 PSMD7 PLCG1 IFNGR1 H4C2 DENND6A SLX1B SLX1A BTBD3 BOLA2B BOLA2 HSPA1L HSPA1A TMEM35B COMMD1 CCT4 BAG6 VAPB SLC2A1 XPOT TXNDC11 RAPGEF2 NDUFS3
